Oncogenic osteomalacia
Homo sapiens, DisGeNET, all sources

UMLS: C1274103
Class: Disease or Syndrome

Score 0.1 to 0.3 (1):
- FGF23 (fibroblast growth factor 23)

Score below 0.1, mostly text-mined (21):
- PHEX (phosphate regulating endopeptidase X-linked)
- SST (somatostatin)
- MEPE (matrix extracellular phosphoglycoprotein)
- PTH (parathyroid hormone)
- SFRP4 (secreted frizzled related protein 4)
- ALB (albumin)
- CTSC (cathepsin C)
- DMP1 (dentin matrix acidic phosphoprotein 1)
- FGF7 (fibroblast growth factor 7)
- FGFR1 (fibroblast growth factor receptor 1)
- FN1 (fibronectin 1)
- FRZB (frizzled related protein)
- NCKAP1L (NCK associated protein 1 like)
- PLXNA2 (plexin A2)
- PTEN (phosphatase and tensin homolog)
- SFRP1 (secreted frizzled related protein 1)
- SLC16A1 (solute carrier family 16 member 1)
- RAPGEF5 (Rap guanine nucleotide exchange factor 5)
- MCAT (malonyl-CoA-acyl carrier protein transacylase)
- MCPH1 (microcephalin 1)
- RHBDF2 (rhomboid 5 homolog 2)
